Set: aldosteronism
Species: Homo sapiens
Database: Harmonizome dataset GeneRIF Biological Term Annotations
Set type: biological term
Association: gene-biological term associations from literature-supported statements describing functions of genes
Measurement: association by literature curation

Genes (23):
NR5A1, CYP11B2, MC2R, GATA6, CYP11B1, CRIPTO, ADIPOQ, ADD1, HSD3B2, KCNK5, ATP2B3, LHCGR, ATP1A1, KCNJ5, GNRHR, SLC12A3, REN, SERPINB3, CACNA1D, HSD3B1, BDKRB2, NR0B1, EDN1
